Disease: developmental and epileptic encephalopathy 62
Species: Rattus norvegicus
Database: Alliance of Genome Resources disease annotations
Description: A developmental and epileptic encephalopathy characterized by onset of refractory seizures in the first weeks or months of life, severe to profound developmental delay, hypotonia, and impaired motor and cognitive development that has material basis in heterozygous mutation in the SCN3A gene on chromosome 2q24.
Identifier: DOID:0080420
Synonyms: DEE62; early infantile epileptic encephalopathy 62; EIEE62; SCN3A-RELATED NEURODEVELOPMENTAL DISORDER
Parent terms: is a early infantile epileptic encephalopathy; is a autosomal dominant disease; is a developmental and epileptic encephalopathy
Evidence codes: IEA electronic annotation

Associated genes (1):
- Scn3a (sodium voltage-gated channel alpha subunit 3): implicated via orthology, IEA based on SCN3A (Hsa)
